acetate metabolic process
Arabidopsis thaliana, Gene Ontology annotations

The chemical reactions and pathways involving acetate, the anion of acetic acid.

Identifier: GO:0006083
Synonyms: acetate metabolism
Parent terms: is a monocarboxylic acid metabolic process
Aspect: biological process
Evidence codes: IBA biological aspect of ancestor; IDA direct assay; IGI genetic interaction; IMP mutant phenotype

Genes annotated directly (2):
- AAE7 (acyl-activating enzyme 7): acts upstream of or within, IDA PMID:15533942; IGI with ACS PMID:31874860 | involved in, IDA PMID:12805634; IBA
- ACS (acetyl-CoA synthetase): acts upstream of or within, IMP PMID:18552233; IGI with AAE7 PMID:31874860
